miR-216a-5p
Mus musculus, TargetScan Mouse

Method: predicted from conserved seed matches in 3' UTRs; 8mer sites are usually the strongest, then 7mer-m8 and 7mer-A1

Predicted targets whose best site is 7mer-1a (45):
- Ap5m1 (adaptor-related protein complex 5, mu 1 subunit)
- Arb2a (ARB2 cotranscriptional regulator A)
- Arl3 (ADP-ribosylation factor-like 3)
- Bahcc1 (BAH domain and coiled-coil containing 1)
- Bahd1 (bromo adjacent homology domain containing 1)
- Bicral (BRD4 interacting chromatin remodeling complex associated protein like)
- Celf2 (CUGBP, Elav-like family member 2)
- Cfap65 (cilia and flagella associated protein 65)
- Cic (capicua transcriptional repressor)
- Csmd3 (CUB and Sushi multiple domains 3)
- Cxxc4 (CXXC finger 4)
- Dcun1d4 (defective in cullin neddylation 1 domain containing 4)
- Dgcr2 (DiGeorge syndrome critical region gene 2)
- Dlx2 (distal-less homeobox 2)
- Drc5 (dynein regulatory complex subunit 5)
- Dusp1 (dual specificity phosphatase 1)
- Eps8 (EGFR pathway substrate 8)
- Fzd5 (frizzled class receptor 5)
- Gm15737 (predicted gene 15737)
- Gm9966 (predicted gene 9966)
- Hdlbp (high density lipoprotein (HDL) binding protein)
- Hlf (HLF transcription factor, PAR bZIP family)
- Htt (huntingtin)
- Irx2 (Iroquois homeobox 2)
- Kdm7a (lysine (K)-specific demethylase 7A)
- Lrp8 (low density lipoprotein receptor-related protein 8, apolipoprotein e receptor)
- Lysmd1 (LysM, putative peptidoglycan-binding, domain containing 1)
- Neurog2 (neurogenin 2)
- Orc4 (origin recognition complex, subunit 4)
- Pgm5 (phosphoglucomutase 5)
- Plxna1 (plexin A1)
- Ppp6r3 (protein phosphatase 6, regulatory subunit 3)
- Prdm6 (PR domain containing 6)
- Rad23a (RAD23 homolog A, nucleotide excision repair protein)
- Septin7 (septin 7)
- Set (SET nuclear proto-oncogene)
- Slitrk5 (SLIT and NTRK-like family, member 5)
- Smc3 (structural maintenance of chromosomes 3)
- St3gal4 (ST3 beta-galactoside alpha-2,3-sialyltransferase 4)
- Tbx2 (T-box 2)
- Tmem126a (transmembrane protein 126A)
- Tnfrsf11a (tumor necrosis factor receptor superfamily, member 11a, NFKB activator)
- Wdr1 (WD repeat domain 1)
- Zfp423 (zinc finger protein 423)
- Zfp521 (zinc finger protein 521)

Predicted targets whose best site is 7mer-m8 (170):
Mapre1, Vangl2, Hsbp1, Glg1, Smarcc1, Zeb1, Taok1, Scyl2, Capza2, Tmem106b, Nr3c1, Zbtb20, Mef2d, Fzd4, Sbno1, Elavl2, Myh4, Mylip, Prkce, Zc3h4, Mex3a, Tnfrsf11b, Rnf20, Oaz1, Klhl31,
Dtna, Naa15, Tob1, Lpp, Zfp367, Prpf38b, Fbxo33, Ankrd52, Tcerg1l, Ptgr3, Slc24a4, Fer1l6, Zfp24, Atp8b1, Nlgn1, Slc30a7, Mysm1, Msl3, Sike1, Adipor1, Zbtb1, Fam219b, Sec22b, Nova1, Arhgap5,
Calr, Klf13, Kdm3a, Gdnf, Scd1, Srr, Pcca, Mybbp1a, Kdm6b, Nhs, Gpt2, Rnf138, Acaca, Lats1, Erbb4, Vps37c, Ikzf4, Ptp4a2, Stk17b, Olig2, Rc3h1, Vcpip1, Hnrnpul2, Ssx2ip, Tasor,
Fam3c, Bcl9, Zfc3h1, Wipf3, Myo1c, Slmap, Tial1, Grin2b, Neto1, Bloc1s5, Parp8, Ap1g1, Ylpm1, Matr3, Pdik1l, Stag3, Cadm1, Mims1, Sipa1l3, Gabra1, Tceal1, Crim1, Arid1a, Tmem131, Egf,
Marchf1, Mbnl2, Ppp1r9b, Sox6, Tnpo2, Neurog3, Gpr160, Mmp16, Chmp5, Cd300lg, Cnot4, Gpbp1l1, Rap2b, Cracd, Retreg2, Lrrc4c, Krt80, Gpbp1, Lancl3, Phf20l1, 6030458C11Rik, Adhfe1, Csk, Evx2, Tmem212,
Abca15, Ap4e1, Lin28b, Kdsr, Epha5, Serbp1, L3mbtl4, Tmem50b, Lnpep, Bmpr1a, Npr3, Rab6a, Rgs7bp, Cd93, Rbbp5, Ncoa1, Bcl11b, Aven, Ttc4, Slc31a1, Eps15, Cdyl2, Aftph, Hdhd2, Smad7,
Xiap, Ubr3, Tgfbr2, Mctp1, Bcorl1, Adamts6, Vash2, Olig3, Zfp91, Pdcd6ip, Dyrk1b, Med13, Sorbs2, Nacc1, Trip4, Adgrg6, Rprd2, Ybx1, Tmtc1, Zfp292

Predicted targets whose best site is 8mer (101):
- Etf1 (eukaryotic translation termination factor 1)
- Abcd2 (ATP-binding cassette, sub-family D member 2)
- Ccnj (cyclin J)
- Runx3 (runt related transcription factor 3)
- Lratd1 (LRAT domain containing 1)
- Fgf12 (fibroblast growth factor 12)
- Pde11a (phosphodiesterase 11A)
- Shisal1 (shisa like 1)
- Egr3 (early growth response 3)
- Cntln (centlein, centrosomal protein)
- Nans (N-acetylneuraminic acid synthase (sialic acid synthase))
- Fchsd1 (FCH and double SH3 domains 1)
- Fam149b (family with sequence similarity 149, member B)
- Dpysl3 (dihydropyrimidinase-like 3)
- Gucy2f (guanylate cyclase 2f)
- 9930022D16Rik (RIKEN cDNA 9930022D16 gene)
- Gm13889 (predicted gene 13889)
- Kpna3 (karyopherin subunit alpha 3)
- Nmu (neuromedin U)
- Tmed8 (transmembrane p24 trafficking protein 8)
- Dnajc15 (DnaJ heat shock protein family (Hsp40) member C15)
- Nkx1-2 (NK1 homeobox 2)
- Aff4 (AF4/FMR2 family, member 4)
- Frrs1l (ferric-chelate reductase 1 like)
- Marcks (myristoylated alanine rich protein kinase C substrate)
- Tmem170 (transmembrane protein 170)
- Slc1a2 (solute carrier family 1 (glial high affinity glutamate transporter), member 2)
- Cux2 (cut-like homeobox 2)
- Tmem255a (transmembrane protein 255A)
- Psmc6 (proteasome (prosome, macropain) 26S subunit, ATPase, 6)
- Cebpg (CCAAT/enhancer binding protein gamma)
- Exph5 (exophilin 5)
- Purb (purine rich element binding protein B)
- Tlr5 (toll-like receptor 5)
- BC037034
- Aqp2 (aquaporin 2)
- Akt1s1 (AKT1 substrate 1)
- Ticrr (TOPBP1-interacting checkpoint and replication regulator)
- Jak2 (Janus kinase 2)
- Cpeb4 (cytoplasmic polyadenylation element binding protein 4)
- Golph3l (golgi phosphoprotein 3-like)
- Prpf40a (pre-mRNA processing factor 40A)
- Gtf2a2 (general transcription factor II A, 2)
- Dmrt2 (doublesex and mab-3 related transcription factor 2)
- Memo1 (mediator of cell motility 1)
- Ctbp1 (C-terminal binding protein 1)
- Cdh13 (cadherin 13)
- Gata6 (GATA binding protein 6)
- Nap1l2 (nucleosome assembly protein 1-like 2)
- Col12a1 (collagen, type XII, alpha 1)
- Ranbp10 (RAN binding protein 10)
- Trim24 (tripartite motif-containing 24)
- Tmem161b (transmembrane protein 161B)
- Itch (itchy, E3 ubiquitin protein ligase)
- Fam204a (family with sequence similarity 204, member A)
- Vps35 (VPS35 retromer complex component)
- Vps25 (vacuolar protein sorting 25)
- Ddr2 (discoidin domain receptor family, member 2)
- Mllt3 (myeloid/lymphoid or mixed-lineage leukemia; translocated to, 3)
- Neo1 (neogenin)
- B230219D22Rik (RIKEN cDNA B230219D22 gene)
- Ntng1 (netrin G1)
- Pls1 (plastin 1 (I-isoform))
- Nebl (nebulette)
- P2ry4 (pyrimidinergic receptor P2Y, G-protein coupled, 4)
- Mdga2 (MAM domain containing glycosylphosphatidylinositol anchor 2)
- Gatad2b (GATA zinc finger domain containing 2B)
- Glra3 (glycine receptor, alpha 3 subunit)
- Syt1 (synaptotagmin I)
- Il1rapl1 (interleukin 1 receptor accessory protein-like 1)
- Ttc9 (tetratricopeptide repeat domain 9)
- Zfp653 (zinc finger protein 653)
- Slc4a9 (solute carrier family 4, sodium bicarbonate cotransporter, member 9)
- Arhgef37 (Rho guanine nucleotide exchange factor 37)
- Hs2st1 (heparan sulfate 2-O-sulfotransferase 1)
- Tubgcp4 (tubulin, gamma complex component 4)
- Gramd1c (GRAM domain containing 1C)
- Hmgb1 (high mobility group box 1)
- Flrt1 (fibronectin leucine rich transmembrane protein 1)
- Rsbn1 (rosbin, round spermatid basic protein 1)
- Zfp106 (zinc finger protein 106)
- Zbtb2 (zinc finger and BTB domain containing 2)
- Tent2 (terminal nucleotidyltransferase 2)
- F2r (coagulation factor II thrombin receptor)
- Sp4 (trans-acting transcription factor 4)
- Cadm2 (cell adhesion molecule 2)
- Tmprss11a (transmembrane protease, serine 11a)
- Zic5 (zinc finger protein of the cerebellum 5)
- Casp16 (caspase 16, apoptosis-related cysteine peptidase)
- Itgbl1 (integrin, beta-like 1)
- Pex1 (peroxisomal biogenesis factor 1)
- Brd10 (bromodomain containing 10)
- Hook1 (hook microtubule tethering protein 1)
- Ythdf2 (YTH N6-methyladenosine RNA binding protein 2)
- Tmem35a (transmembrane protein 35A)
- Clspn (claspin)
- Nhlh2 (nescient helix loop helix 2)
- Nsmce2 (NSE2/MMS21 homolog, SMC5-SMC6 complex SUMO ligase)
- Dazap1 (DAZ associated protein 1)
- Pdpn (podoplanin)
- Mtfmt (mitochondrial methionyl-tRNA formyltransferase)
